microRNA set: GRK1
Species: Homo sapiens
Database: miEAA, miRTarBase mature

microRNAs (15):
- hsa-miR-3685
- hsa-miR-384
- hsa-miR-4437
- hsa-miR-3124-3p
- hsa-miR-7106-3p
- hsa-miR-1286
- hsa-miR-5584-3p
- hsa-miR-148a-5p
- hsa-miR-4722-5p
- hsa-miR-5587-5p
- hsa-miR-873-5p
- hsa-miR-2467-5p
- hsa-miR-5009-3p
- hsa-miR-4705
- hsa-miR-4695-5p
